Phenotype: abnormal megakaryocyte morphology
Species: Mus musculus
Database: Mouse Genome Informatics, Mammalian Phenotype annotations of single-gene genotypes
Description: any structural anomaly of the giant 50 to 100 micron diameter cells with greatly lobulated nuclei found in the bone marrow; mature blood platelets are released from their cytoplasm
Identifier: MP:0002417
Synonyms: abnormal megacaryocyte morphology; abnormal megalocaryocyte morphology; abnormal megalokaryocyte morphology; megakaryocyte abnormalities
Parent terms: is a abnormal bone marrow hematopoietic cell morphology
Child terms with annotated genes: abnormal megakaryocyte differentiation (22); increased megakaryocyte cell number (43); decreased megakaryocyte cell number (19)

Genes whose perturbation gives this phenotype (34):
- Agbl4 (ATP/GTP binding protein-like 4): Agbl4<Tn(pb-Act-RFP)1.080115015-HRAZhu>/Agbl4<Tn(pb-Act-RFP)1.080115015-HRAZhu> PMID:25332286
- Gt(ROSA)26Sor (gene trap ROSA 26, Philippe Soriano): Gt(ROSA)26Sor<tm2(H1/tetO-RNAi:Kdm1a)Arte>/Gt(ROSA)26Sor<+> PMID:22699452
- Rasa3 (RAS p21 protein activator 3): Rasa3<scat>/Rasa3<scat> PMID:22773809
- Wdr1 (WD repeat domain 1): Wdr1<rede>/Wdr1<rede> PMID:17515402
- Tmigd3 (transmembrane and immunoglobulin domain containing 3): Tmigd3<Tg(H2-K-CALR*)del52Shmd>/0 PMID:27807369
- Myh9 (myosin, heavy polypeptide 9, non-muscle): Myh9<tm1.1Mjk>/Myh9<tm1.1Mjk> PMID:21908426; Myh9<tm7.1Rsad>/Myh9<tm7.1Rsad> PMID:21908426
- Pip5k1c (phosphatidylinositol-4-phosphate 5-kinase, type 1 gamma): Pip5k1c<Gt(XD096)Byg>/Pip5k1c<Gt(XD096)Byg> PMID:18188447
- Jak2 (Janus kinase 2): Jak2<tm1.2Ble>/Jak2<+> PMID:20541703
- Zfpm1 (zinc finger protein, multitype 1): Zfpm1<tm1.1Geab>/Zfpm1<tm1.1Geab> PMID:19927129
- Pik3c2a (phosphatidylinositol-4-phosphate 3-kinase catalytic subunit type 2 alpha): Pik3c2a<tm1Bvan>/Pik3c2a<+> PMID:26109204
- Stim1 (stromal interaction molecule 1): Stim1<tm3Ics>/Stim1<+> PMID:30576443
- Nbeal2 (neurobeachin-like 2): Nbeal2<tm1Lex>/Nbeal2<tm1Lex> PMID:23863626; Nbeal2<tm1a(EUCOMM)Wtsi>/Nbeal2<tm1a(EUCOMM)Wtsi> PMID:25258341
- Asxl1 (ASXL transcriptional regulator 1): Asxl1<tm1.1Mjxu>/Asxl1<tm1.1Mjxu> PMID:24255920
- Abcg5 (ATP binding cassette subfamily G member 5): Abcg5<trac>/Abcg5<trac> PMID:19846887
- Slc4a4 (solute carrier family 4 (anion exchanger), member 4): Slc4a4<tm1Ges>/Slc4a4<tm1Ges> PMID:17192275
- Myb (Myb proto-oncogene, transcription factor): Myb<boo>/Myb<boo> PMID:20610815
- Ano6 (anoctamin 6): Ano6<tm1.2Lyj>/Ano6<tm1.2Lyj> PMID:23021219
- Crebbp (CREB binding protein): Crebbp<tm1Dli>/Crebbp<+> PMID:22198154
- Dcc (DCC netrin 1 receptor): Dcc<Tg(H2-Kb-Jak2*V617F)1Shmd>/Dcc<+> PMID:18033315
- Cbfb (core binding factor beta): Cbfb<tm1Spe>/Cbfb<tm2.1Spe> PMID:16940420
- Smap1 (small ArfGAP 1): Smap1<tm1.1Sata>/Smap1<tm1.1Sata> PMID:23434593
- Cblif (cobalamin binding intrinsic factor): Cblif<tm1a(KOMP)Wtsi>/Cblif<tm1a(KOMP)Wtsi> PMID:27329747
- Zfp385a (zinc finger protein 385A): Zfp385a<tm1Ber>/Zfp385a<tm1Ber> PMID:11927637
- Npm1 (nucleophosmin 1): Npm1<tm1Ppp>/Npm1<+> PMID:16007073
- Gata1 (GATA binding protein 1): Gata1<tm1Mym>/Gata1<+> PMID:9657742; Gata1<tm8.1Sho>/Gata1<tm8.1Sho> PMID:15895080; Gata1<tm8.1Sho>/Y PMID:15895080; 5 more
- Irf8 (interferon regulatory factor 8): Irf8<tm1Hor>/Irf8<tm1Hor> PMID:8861914
- Nfe2 (nuclear factor, erythroid derived 2): Nfe2<tm1Sho>/Nfe2<tm1Sho> PMID:7774011
- Samd9l (sterile alpha motif domain containing 9-like): Samd9l<tm1Homy>/Samd9l<tm1Homy> PMID:24029230; Samd9l<tm1Homy>/Samd9l<+> PMID:24029230
- Runx1 (runt related transcription factor 1): Runx1<tm1(RUNX1/EVI1)Kmit>/Runx1<+> PMID:15914564; Runx1<tm2.1Gss>/Runx1<tm2.1Gss> PMID:23823022
- S1pr4 (sphingosine-1-phosphate receptor 4): S1pr4<tm1Lipp>/S1pr4<tm1Lipp> PMID:20686109
- Sh2b3 (SH2B adaptor protein 3): Sh2b3<tm1Paw>/Sh2b3<tm1Paw> PMID:12070287
- Fli1 (Fli1 proto-oncogene, ETS transcription factor): Fli1<tm1Adh>/Fli1<tm1Adh> PMID:10981960
- Was (Wiskott-Aldrich syndrome): Was<tm1Sbs>/Was<tm1Sbs> PMID:23305739
- Il6st (interleukin 6 signal transducer): Il6st<tm1Ard>/Il6st<tm1Ard> PMID:12423677

Further genes annotated to more specific terms (50):
- Spred2 (sprouty-related EVH1 domain containing 2)
- Urah (urate (5-hydroxyiso-) hydrolase)
- Mpl (Mpl proto-oncogene, thrombopoietin receptor)
- Rgs18 (regulator of G-protein signaling 18)
- Ranbp10 (RAN binding protein 10)
- Thpo (thrombopoietin)
- Vasp (vasodilator-stimulated phosphoprotein)
- Tuba4a (tubulin, alpha 4A)
- Sirpa (signal-regulatory protein alpha)
- Arhgap21 (Rho GTPase activating protein 21)
- Ikbkg (inhibitor of kappaB kinase gamma)
- Ncor2 (nuclear receptor co-repressor 2)
- Dido1 (death inducer-obliterator 1)
- Flt3 (FMS-like tyrosine kinase 3)
- Rbm38 (RNA binding motif protein 38)
- Jak1 (Janus kinase 1)
- Foxp3 (forkhead box P3)
- Pstpip2 (proline-serine-threonine phosphatase-interacting protein 2)
- Kit (Kit proto-oncogene receptor tyrosine kinase)
- Mmp9 (matrix metallopeptidase 9)
- Bmal1 (basic helix-loop-helix ARNT like 1)
- Fubp1 (far upstream element (FUSE) binding protein 1)
- Rb1 (RB transcriptional corepressor 1)
- Pros1 (protein S (alpha))
- Bub1b (BUB1B, mitotic checkpoint serine/threonine kinase)
- Plek2 (pleckstrin 2)
- Mafg (Maf bZIP transcription factor G)
- Esr2 (estrogen receptor 2 (beta))
- t (t-complex)
- Chd2 (chromodomain helicase DNA binding protein 2)
- Gfi1b (growth factor independent 1B)
- Il2rg (interleukin 2 receptor, gamma chain)
- Sos1 (SOS Ras/Rac guanine nucleotide exchange factor 1)
- Cdk6 (cyclin dependent kinase 6)
- Tcirg1 (T cell, immune regulator 1, ATPase, H+ transporting, lysosomal V0 protein A3)
- Inca1 (inhibitor of CDK, cyclin A1 interacting protein 1)
- Meis1 (Meis homeobox 1)
- Mpig6b (megakaryocyte and platelet inhibitory receptor G6b)
- Fut7 (fucosyltransferase 7)
- Ly6a (lymphocyte antigen 6 family member A)
- Bcl2l1 (BCL2-like 1)
- Vhl (von Hippel-Lindau tumor suppressor)
- Ifng (interferon gamma)
- Rabggta (Rab geranylgeranyl transferase, a subunit)
- Osmr (oncostatin M receptor)
- Ttc7 (tetratricopeptide repeat domain 7)
- Gp1ba (glycoprotein 1b, alpha polypeptide)
- Med1 (mediator complex subunit 1)
- Ep300 (E1A binding protein p300)
- Hprt1 (hypoxanthine phosphoribosyltransferase 1)
